Disease: amyotrophic lateral sclerosis
Species: Xenopus laevis
Database: Alliance of Genome Resources disease annotations
Description: A motor neuron disease that is characterized by muscle spasticity, rapidly progressive weakness due to muscle atrophy, difficulty in speaking, swallowing, and breathing.
Identifier: DOID:332
Synonyms: ALS; AMYOTROPHIC LATERAL SCLEROSIS, TYPICAL; bulbar motor neuron disease; Charcot disease; Gehrig's disease; Gehrig disease
Parent terms: is a spinal cord disease; is a MOTOR NEURON ATROPHY; is a TDP-43 Proteinopathies
Child terms with annotated genes: amyotrophic lateral sclerosis type 8 (1); amyotrophic lateral sclerosis type 1 (8); amyotrophic lateral sclerosis type 6 (2); amyotrophic lateral sclerosis type 9 (2); amyotrophic lateral sclerosis type 10 (6); amyotrophic lateral sclerosis type 11 (1); amyotrophic lateral sclerosis type 12 (2); amyotrophic lateral sclerosis type 16 (1); amyotrophic lateral sclerosis type 18 (2); amyotrophic lateral sclerosis type 19 (2); amyotrophic lateral sclerosis type 20 (2); amyotrophic lateral sclerosis type 21 (2); amyotrophic lateral sclerosis type 23 (2); amyotrophic lateral sclerosis type 24 (2); amyotrophic lateral sclerosis type 25 (2); amyotrophic lateral sclerosis type 26 (2); amyotrophic lateral sclerosis type 28 (2); amyotrophic lateral sclerosis-parkinsonism/dementia complex 1 (2); Juvenile Amyotrophic Lateral Sclerosis (5); Frontotemporal Dementia and/or Amyotrophic Lateral Sclerosis (10)
Evidence codes: IEA electronic annotation

Associated genes (99):
- adarb1.L (adenosine deaminase, RNA-specific, B1 L homeolog): marker via orthology, IEA based on ADARB1 (Hsa)
- adarb1.S (adenosine deaminase, RNA-specific, B1 S homeolog): marker via orthology, IEA based on ADARB1 (Hsa)
- als2.L (ALS2, alsin Rho guanine nucleotide exchange factor L homeolog): implicated via orthology, IEA based on ALS2 (Hsa)
- als2.S (ALS2, alsin Rho guanine nucleotide exchange factor S homeolog): implicated via orthology, IEA based on ALS2 (Hsa)
- apoe.L (apolipoprotein E L homeolog): implicated via orthology, IEA based on APOE (Hsa)
- apoe.S (apolipoprotein E S homeolog): implicated via orthology, IEA based on APOE (Hsa)
- atxn2.L (ataxin 2 L homeolog): implicated via orthology, IEA based on ATXN2 (Hsa)
- atxn2.S (ataxin 2 S homeolog): implicated via orthology, IEA based on ATXN2 (Hsa)
- bptf.L (bromodomain PHD finger transcription factor L homeolog): marker via orthology, IEA based on BPTF (Hsa)
- bptf.S (bromodomain PHD finger transcription factor S homeolog): marker via orthology, IEA based on BPTF (Hsa)
- ccr2.L (chemokine (C-C motif) receptor 2 L homeolog): marker via orthology, IEA based on CCR2 (Hsa)
- ccr2.S (chemokine (C-C motif) receptor 2 S homeolog): marker via orthology, IEA based on CCR2 (Hsa)
- ccs.L (copper chaperone for superoxide dismutase L homeolog): implicated via orthology, IEA based on CCS (Hsa)
- chmp2b.L (charged multivesicular body protein 2B L homeolog): implicated via orthology, IEA based on CHMP2B (Hsa)
- chmp2b.S (charged multivesicular body protein 2B S homeolog): implicated via orthology, IEA based on CHMP2B (Hsa)
- dpp6.L (dipeptidyl-peptidase 6 L homeolog): implicated via orthology, IEA based on DPP6 (Hsa)
- dpp6.S (dipeptidyl-peptidase 6 S homeolog): implicated via orthology, IEA based on DPP6 (Hsa)
- eif2ak2.L (eukaryotic translation initiation factor 2 alpha kinase 2 L homeolog): marker via orthology, IEA based on EIF2AK2 (Hsa)
- epo.L (erythropoietin L homeolog): marker via orthology, IEA based on EPO (Hsa)
- epo.S (erythropoietin S homeolog): marker via orthology, IEA based on EPO (Hsa)
- fus.L (FUS RNA binding protein L homeolog): implicated via orthology, IEA based on FUS (Hsa)
- fus.S (FUS RNA binding protein S homeolog): implicated via orthology, IEA based on FUS (Hsa)
- gdnf.L (glial cell derived neurotrophic factor L homeolog): marker via orthology, IEA based on GDNF (Hsa)
- gdnf.S (glial cell derived neurotrophic factor S homeolog): marker via orthology, IEA based on GDNF (Hsa)
- got1.S (glutamic-oxaloacetic transaminase 1 homeolog): implicated via orthology, IEA based on GOT1 (Hsa)
- grn.L (granulin L homeolog): marker via orthology, IEA based on GRN (Hsa) | implicated via orthology, IEA based on GRN (Hsa)
- gsk3a.L (glycogen synthase kinase 3 alpha L homeolog): implicated via orthology, IEA based on GSK3A (Hsa)
- gsk3a.S (glycogen synthase kinase 3 alpha S homeolog): implicated via orthology, IEA based on GSK3A (Hsa)
- gsk3b.L (glycogen synthase kinase 3 beta L homeolog): implicated via orthology, IEA based on GSK3B (Hsa)
- gsk3b.S (glycogen synthase kinase 3 beta S homeolog): implicated via orthology, IEA based on GSK3B (Hsa)
- hdac4.L (histone deacetylase 4 L homeolog): marker via orthology, IEA based on HDAC4 (Hsa)
- hdac4.S (histone deacetylase 4 S homeolog): marker via orthology, IEA based on HDAC4 (Hsa)
- hmgb1.L (high mobility group box 1 L homeolog): implicated via orthology, IEA based on HMGB1 (Hsa)
- hmgb1.S (high mobility group box 1 S homeolog): implicated via orthology, IEA based on HMGB1 (Hsa)
- hnrnpa1.L (heterogeneous nuclear ribonucleoprotein A1 L homeolog): implicated via orthology, IEA based on HNRNPA1 (Hsa)
- hnrnpa1.S (heterogeneous nuclear ribonucleoprotein A1 S homeolog): implicated via orthology, IEA based on HNRNPA1 (Hsa)
- hnrnpa2b1.L (heterogeneous nuclear ribonucleoprotein A2/B1 L homeolog): implicated via orthology, IEA based on HNRNPA2B1 (Hsa)
- hnrnpa2b1.S (heterogeneous nuclear ribonucleoprotein A2/B1 S homeolog): implicated via orthology, IEA based on HNRNPA2B1 (Hsa)
- itih4.S (inter-alpha-trypsin inhibitor heavy chain family member 4 S homeolog): marker via orthology, IEA based on ITIH4 (Hsa)
- itpr2.L (inositol 1,4,5-trisphosphate receptor, type 2 L homeolog): implicated via orthology, IEA based on ITPR2 (Hsa)
- kdr.L (kinase insert domain receptor L homeolog): marker via orthology, IEA based on KDR (Hsa)
- kdr.S (kinase insert domain receptor S homeolog): marker via orthology, IEA based on KDR (Hsa)
- keap1.L (kelch like ECH associated protein 1 L homeolog): marker via orthology, IEA based on KEAP1 (Hsa)
- keap1.S (kelch like ECH associated protein 1 S homeolog): marker via orthology, IEA based on KEAP1 (Hsa)
- kif5a.L (kinesin family member 5A L homeolog): implicated via orthology, IEA based on KIF5A (Hsa)
- kif5a.S (kinesin family member 5A S homeolog): implicated via orthology, IEA based on KIF5A (Hsa)
- lrrk2.L (leucine-rich repeat kinase 2 L homeolog): marker via orthology, IEA based on LRRK2 (Hsa)
- mmp1.L (matrix metallopeptidase 1 L homeolog): marker via orthology, IEA based on MMP1 (Hsa)
- mmp1.S (matrix metallopeptidase 1 S homeolog): marker via orthology, IEA based on MMP1 (Hsa)
- mmp2.S (matrix metallopeptidase 2 S homeolog): marker via orthology, IEA based on MMP2 (Hsa)
- mmp9.2.L (matrix metallopeptidase 9 gene 2 L homeolog): marker via orthology, IEA based on MMP9 (Hsa)
- mmp9.2.S (matrix metallopeptidase 9 gene 2 S homeolog): marker via orthology, IEA based on MMP9 (Hsa)
- mmp9.S (matrix metallopeptidase 9 gene 1 S homeolog): marker via orthology, IEA based on MMP9 (Hsa)
- mthfr.L (methylenetetrahydrofolate reductase (NAD(P)H) L homeolog): implicated via orthology, IEA based on MTHFR (Hsa)
- mthfr.S (methylenetetrahydrofolate reductase (NAD(P)H) S homeolog): implicated via orthology, IEA based on MTHFR (Hsa)
- mtrex.L (Mtr4 exosome RNA helicase L homeolog): marker via orthology, IEA based on MTREX (Hsa)
- mtrex.S (Mtr4 exosome RNA helicase S homeolog): marker via orthology, IEA based on MTREX (Hsa)
- nefh.L (neurofilament heavy chain L homeolog): implicated via orthology, IEA based on NEFH (Hsa)
- nefh.S (neurofilament heavy chain S homeolog): implicated via orthology, IEA based on NEFH (Hsa)
- nefl.L (neurofilament light chain L homeolog): implicated via orthology, IEA based on NEFL (Hsa) | marker via orthology, IEA based on NEFL (Hsa)
- nefl.S (neurofilament light chain S homeolog): implicated via orthology, IEA based on NEFL (Hsa) | marker via orthology, IEA based on NEFL (Hsa)
- nfe2l2.L (NFE2 like bZIP transcription factor 2 L homeolog): marker via orthology, IEA based on NFE2L2 (Hsa)
- nfe2l2.S (NFE2 like bZIP transcription factor 2 S homeolog): marker via orthology, IEA based on NFE2L2 (Hsa)
- optn.L (optineurin L homeolog): implicated via orthology, IEA based on OPTN (Hsa)
- optn.S (optineurin S homeolog): implicated via orthology, IEA based on OPTN (Hsa)
- pfn1.L (profilin 1 L homeolog): implicated via orthology, IEA based on PFN1 (Hsa)
- pfn1.S (profilin 1 S homeolog): implicated via orthology, IEA based on PFN1 (Hsa)
- pon2.L (paraoxonase 2 L homeolog): implicated via orthology, IEA based on PON2 (Hsa)
- pon2.S (paraoxonase 2 S homeolog): implicated via orthology, IEA based on PON2 (Hsa)
- ppargc1a.L (PPARG coactivator 1 alpha L homeolog): marker via orthology, IEA based on PPARGC1A (Hsa)
- ppargc1a.S (PPARG coactivator 1 alpha S homeolog): marker via orthology, IEA based on PPARGC1A (Hsa)
- ptgs2.L (prostaglandin-endoperoxide synthase 2 L homeolog): marker via orthology, IEA based on PTGS2 (Hsa)
- ptgs2.S (prostaglandin-endoperoxide synthase 2S homeolog): marker via orthology, IEA based on PTGS2 (Hsa)
- rapgef2.L (Rap guanine nucleotide exchange factor 2 L homeolog): implicated via orthology, IEA based on RAPGEF2 (Hsa)
- rapgef2.S (Rap guanine nucleotide exchange factor 2 S homeolog): implicated via orthology, IEA based on RAPGEF2 (Hsa)
- serpinf1.L (serpin peptidase inhibitor, clade F (alpha-2 antiplasmin, pigment epithelium derived factor), member 1 L homeolog): marker via orthology, IEA based on SERPINF1 (Hsa)
- slc11a2.L (solute carrier family 11 member 2 L homeolog): implicated via orthology, IEA based on SLC11A2 (Hsa)
- slc11a2.S (solute carrier family 11 member 2 S homeolog): implicated via orthology, IEA based on SLC11A2 (Hsa)
- slc1a2.L (solute carrier family 1 member 2 L homeolog): marker via orthology, IEA based on SLC1A2 (Hsa)
- slc1a2.S (solute carrier family 1 member 2 S homeolog): marker via orthology, IEA based on SLC1A2 (Hsa)
- sod1.L (superoxide dismutase 1 L homeolog): implicated via orthology, IEA based on SOD1 (Hsa)
- sod1.S (superoxide dismutase 1 S homeolog): implicated via orthology, IEA based on SOD1 (Hsa)
- ss18l1.L (synovial sarcoma translocation gene on chromosome 18-like 1 L homeolog): implicated via orthology, IEA based on SS18L1 (Hsa)
- ss18l1.S (synovial sarcoma translocation gene on chromosome 18-like 1 S homeolog): implicated via orthology, IEA based on SS18L1 (Hsa)
- taf15.L (TATA-box binding protein associated factor 15 L homeolog): implicated via orthology, IEA based on TAF15 (Hsa)
- taf15.S (TATA-box binding protein associated factor 15 S homeolog): implicated via orthology, IEA based on TAF15 (Hsa)
- tardbp.L (TAR DNA binding protein L homeolog): implicated via orthology, IEA based on TARDBP (Hsa) | marker via orthology, IEA based on TARDBP (Hsa)
- tardbp.S (TAR DNA binding protein S homeolog): marker via orthology, IEA based on TARDBP (Hsa) | implicated via orthology, IEA based on TARDBP (Hsa)
- tfam.L (transcription factor A, mitochondrial L homeolog): implicated via orthology, IEA based on TFAM (Hsa)
- tfam.S (transcription factor A, mitochondrial S homeolog): implicated via orthology, IEA based on TFAM (Hsa)
- txnrd1.L (thioredoxin reductase 1 L homeolog): implicated via orthology, IEA based on TXNRD1 (Hsa)
- txnrd1.S (thioredoxin reductase 1 S homeolog): implicated via orthology, IEA based on TXNRD1 (Hsa)
- unc13a.L (unc-13 homolog A L homeolog): implicated via orthology, IEA based on UNC13A (Hsa)
- unc13a.S (unc-13 homolog A S homeolog): implicated via orthology, IEA based on UNC13A (Hsa)
- vapb.S (VAMP (vesicle-associated membrane protein)-associated protein B and C S homeolog): implicated via orthology, IEA based on VAPB (Hsa)
- vdr.L (vitamin D receptor L homeolog): implicated via orthology, IEA based on VDR (Hsa)
- vdr.S (vitamin D receptor S homeolog): implicated via orthology, IEA based on VDR (Hsa)
- vegfa.L (vascular endothelial growth factor A L homeolog): marker via orthology, IEA based on VEGFA (Hsa)
- vegfa.S (vascular endothelial growth factor A S homeolog): marker via orthology, IEA based on VEGFA (Hsa)

Further genes annotated to more specific terms (31):
sigmar1.L, nek1.S, matr3.S, vcp.L, tbk1.S, erbb4.S, trpm7.S, chchd10.L, anxa11.L, matr3.L, lrp12.S, sqstm1.L, trpm7.L, spg11.L, fig4.L, prph.S, sptlc1.L, vcp.S, c1h9orf72.L, tia1.L, nek1.L, lrp12.L, dctn1.S, dctn1.L, erbb4.L,
prph.L, anxa11.S, tia1.S, tbk1.L, c1h9orf72p.S, setx.L
